# SNARE binding

Organism: Sus scrofa
Source: Gene Ontology annotations
Aspect: molecular function
Evidence codes: IBA biological aspect of ancestor; IEA electronic annotation

Binding to a SNARE (soluble N-ethylmaleimide-sensitive factor attached protein receptor) protein.

Genes annotated directly: enables, IBA (31):
- SNAP91 (synaptosome associated protein 91)
- SYT4 (synaptotagmin 4)
- SYT3 (synaptotagmin 3)
- SEC24B (SEC24 homolog B, COPII coat complex component)
- SYT1 (synaptotagmin 1)
- A0A287AA37
- EXOC3L4 (exocyst complex component 3 like 4)
- A0A8W4FLU3
- LOC100625711
- STX1A (syntaxin 1A)
- VTI1A (vesicle transport through interaction with t-SNAREs 1A)
- SYT12 (synaptotagmin 12)
- STX5 (syntaxin 5)
- SYT10 (synaptotagmin 10)
- SYT8 (synaptotagmin 8)
- VAMP7 (vesicle associated membrane protein 7)
- STX7 (syntaxin 7)
- STX12 (syntaxin 12)
- CPLX2 (complexin 2)
- STX11 (syntaxin 11)
- SYT2 (synaptotagmin 2)
- EXOC3 (exocyst complex component 3)
- EXOC3L1 (exocyst complex component 3 like 1)
- SYT13 (synaptotagmin 13)
- STX2 (syntaxin 2)
- EXOC3L2 (exocyst complex component 3 like 2)
- CPLX1 (complexin 1)
- TNFAIP2 (TNF alpha induced protein 2)
- GOSR2 (golgi SNAP receptor complex member 2)
- SEC24A (SEC24 homolog A, COPII coat complex component)
- STX16 (syntaxin 16)

Genes annotated directly: enables, IEA (10):
ANKRD27, SNAP25, LRRK2, STXBP2, STXBP1, UVRAG, SNAP29, SNCA, STXBP3, SYT7

Genes annotated directly: enables, IBA; IEA (13):
SEC24D, STX4, BAIAP3, SYT5, SEC24C, NBAS, CPLX3, VTI1B, SNAPIN, SYT9, CPLX4, STX17, VPS50

Further genes annotated to more specific terms (11):
STXBP5L UNC13A STXBP4 VPS54 VPS52 UNC13C VAMP8 SNAP23 STXBP5 VAMP3 VAMP2

Identifier: GO:0000149
Synonyms: SNAP receptor binding
Parent terms: is a protein binding
Child terms with annotated genes: syntaxin binding (16)
